REPIN1 (replication initiator 1)
Homo sapiens, ChEA3 tissue library, ovary

Content: genes co-expressed with the factor in samples of this tissue

Co-expressed genes (300):
SLC4A2, ZNF282, MAZ, CHTF18, DVL3, ZNF598, KIAA2013, ZNF358, ZNF786, RABL6, IRF2BP1, FAAP100, FASN, FBXL19, RAB40C, RTN4R, CBX2, PRRT4, NELFB, TCF3, BRAT1, FUS, TELO2, KRABD3, DNAAF5,
HCFC1, LONP1, NAA60, E4F1, ZNF467, NR2F6, SMARCA4, CD276, ISYNA1, CASKIN2, KEAP1, GNB2, MTA1, CCDC78, MLST8, GOLGA2P7, INTS1, FOXO1B, GTF2F1, EVA1B, RUSF1, ZNF687, FOXP4, ZNF768, VASN,
ZCCHC3, UPF1, C19orf81, PKD1P1, GTPBP6, IER5L, ARMC5, PTOV1, ERF, PRKAR1B, RCOR2, DUS1L, TMUB1, DDX54, MCM2, HNRNPA0, AL034550.1, PHC1P1, ATP13A1, GPS1, EHMT2, LDB1, RNF26, TTYH3, TCEA2,
ADGRB2, EPHB4, EIF4H, VPS37D, SAPCD2, RNF187, GPSM1, POLD1, CASKIN1, RAB11B, TSC2, FAM171A2, PKD1P6, CORO1B, TP53I13, TEDC2, CHPF, PIGQ, LRRC4B, B4GALNT4, TRIM28, GLIS2, PPP1R9B, ADAM11, CD248,
NME4, RAI1, ZNF362, PTPRS, LRRTM1, CBX8, BTBD2, PCDH8, ECI1, CEP131, TMEM132E, TLE5, PTCH1, TRAF7, FOXD4, ESPNL, TMEM161A, TRIP6, KREMEN2, ZNF205, PNPLA6, ZNF512B, SLC25A10, CRAMP1, GRK1,
SCYL1, ADRA1D, CLCN7, ZNF703, CDC42EP5, DUSP9, BCL9L, TSC22D4, ALX4, C1QL4, MEX3D, ANKRD34A, TBKBP1, MAPK8IP3, BAHD1, DPYSL4, SH3GL1, ASPNAT, NOTCH3, SEPTIN9, FOXN4, AP3D1, PDIA4, APBA2, RP11-1212A22.1,
RSAD1, ZBTB12, ARX, DNPH1, METTL26, PCGF2, RHBDL1, TBCD, SLC38A10, RTL8C, HIRA, TMEM259, INPP5E, CHERP, SPINDOC, ADAMTS10, SHISA5, ARHGAP39, PHRF1, ARRDC1, PTBP1, CCDC71, C1orf159, PDZD4, MAFIP,
MAG, WDR24, NRXN2, GOLGA2P8, WDR86, RNF40, GPRC5B, ARHGEF40, RACK1, LTBP4, ARHGEF17, FGD1, H4C9, ZNF212, CTDSP1, ZNF668, LRRC45, GIT1, LPCAT1, SCARF2, GLI1, SCAND1, RCC1L, FLRT1, ATG4D,
JMJD4, GPR137, TBL3, C2CD4C, MED16, SAMD11, CNNM3, EDC4, FOXD4L1, CSK, SLIT1, MIB2, ARFGAP1, RP13-608F4.5, PEX10, KCNG3, ANTKMT, TNRC18, PTPN23, LSM14B, THAP4, RP11-262H14.5, VAX2, JMJD8, PLPPR3,
DTX1, UBALD1, SLC29A2, NPHP4, ATP6V0E2, TMEM201, CTBP1, VPS51, RNPS1, H2AX, GLI2, SIGMAR1, DKKL1, WDR6, SGSH, SEMA4C, GFER, LRPAP1, TNPO2, RNH1, TTYH2, SMPD2, SSPOP, LA16C-306E5.2, SNRNP70,
PDK2, AKT1, RPL13, TAOK2, AMPD2, ABCC1, SLC18A3, FZD2, CSPG4P10, KCNH2, CPLANE2, IRF2BPL, VPREB3, ABL1, REXO1, CAPN10, FKBP8, SND1, CDIPT, TPBGL, UBE2O, RP11-49P4.7, EEF2, CSNK1G2, NEURL4,
TYSND1, FKBP10, ATP13A2, DNASE1L2, P3H3, FLYWCH1, AP000344.4, PPP5C, PCDHA2, RP11-17M15.2, SPTBN1, TEDC1, AC112497.1, POR, MAP2K2, RHBDD3, PCOLCE, HNRNPM, NPRL3, RP11-460E7.8, MXRA5Y, WASH2P, UNKL, MEX3A, ROR2
